Organism: Homo sapiens
Source: miEAA, GO Annotations indirect mature

microRNAs (122):
hsa-miR-1226-3p, hsa-miR-1233-5p, hsa-miR-1238-5p, hsa-miR-1252-3p, hsa-miR-1302, hsa-miR-1343-5p, hsa-miR-1468-3p, hsa-miR-15b-5p, hsa-miR-17-3p, hsa-miR-181d-5p, hsa-miR-1827, hsa-miR-185-3p, hsa-miR-186-5p, hsa-miR-1909-3p, hsa-miR-193b-3p, hsa-miR-194-3p, hsa-miR-2114-3p, hsa-miR-214-3p, hsa-miR-2467-5p, hsa-miR-296-3p, hsa-miR-302b-5p, hsa-miR-302d-5p, hsa-miR-3117-5p, hsa-miR-3144-5p, hsa-miR-3188,
hsa-miR-3191-3p, hsa-miR-320a-3p, hsa-miR-335-5p, hsa-miR-34b-3p, hsa-miR-3614-5p, hsa-miR-3619-5p, hsa-miR-3662, hsa-miR-3667-5p, hsa-miR-3670, hsa-miR-3675-5p, hsa-miR-370-3p, hsa-miR-3929, hsa-miR-3975, hsa-miR-4252, hsa-miR-4283, hsa-miR-4298, hsa-miR-4300, hsa-miR-4316, hsa-miR-4478, hsa-miR-4489, hsa-miR-451b, hsa-miR-4530, hsa-miR-455-3p, hsa-miR-4636, hsa-miR-4641,
hsa-miR-4648, hsa-miR-4649-3p, hsa-miR-4652-5p, hsa-miR-4688, hsa-miR-4696, hsa-miR-4698, hsa-miR-4716-3p, hsa-miR-4722-5p, hsa-miR-4723-5p, hsa-miR-4731-3p, hsa-miR-4768-3p, hsa-miR-4793-3p, hsa-miR-4801, hsa-miR-484, hsa-miR-485-5p, hsa-miR-495-5p, hsa-miR-5003-5p, hsa-miR-501-5p, hsa-miR-505-5p, hsa-miR-508-5p, hsa-miR-548aj-5p, hsa-miR-548aw, hsa-miR-548f-5p, hsa-miR-548g-5p, hsa-miR-548x-5p,
hsa-miR-556-5p, hsa-miR-5591-5p, hsa-miR-5698, hsa-miR-596, hsa-miR-6090, hsa-miR-615-3p, hsa-miR-626, hsa-miR-634, hsa-miR-6499-3p, hsa-miR-6500-3p, hsa-miR-6501-3p, hsa-miR-6510-5p, hsa-miR-6512-3p, hsa-miR-665, hsa-miR-6716-5p, hsa-miR-6720-5p, hsa-miR-6722-3p, hsa-miR-6726-5p, hsa-miR-6743-5p, hsa-miR-6758-5p, hsa-miR-6778-5p, hsa-miR-6794-5p, hsa-miR-6798-5p, hsa-miR-6808-5p, hsa-miR-6810-5p,
hsa-miR-6823-3p, hsa-miR-6827-5p, hsa-miR-6832-5p, hsa-miR-6849-3p, hsa-miR-6856-5p, hsa-miR-6870-5p, hsa-miR-6873-5p, hsa-miR-6876-3p, hsa-miR-6884-5p, hsa-miR-6893-3p, hsa-miR-6893-5p, hsa-miR-7111-5p, hsa-miR-7160-5p, hsa-miR-761, hsa-miR-766-3p, hsa-miR-7703, hsa-miR-877-3p, hsa-miR-920, hsa-miR-92a-3p, hsa-miR-93-3p, hsa-miR-939-5p, hsa-miR-940

microRNA set: virion attachment to host cell (GO:0019062)
